Organism: Homo sapiens
Source: GTRD 20.06 (part 4 of 4)
Method: at least one ChIP-seq meta-cluster of the factor in the promoter, -1000 to +100 bp from the transcription start site

Bound genes, continued:
RAB7A, RAB7B, RAB8B, RABEP1, RABEPK, RABGAP1L, RABGAP1L-DT, RABGEF1, RABGEF1P2, RABGGTB, RABL6, RACK1, RAD1, RAD17, RAD51, RAD51AP1, RAD51B, RAD51C, RAD54B, RAD54L2, RAD9B, RAET1E-AS1, RAF1, RAG1, RAG2,
RAI14, RALA, RALGAPA1, RALGPS1, RALY, RAMAC, RAMP1, RANBP17, RANBP2, RANBP6, RANBP9, RANGAP1, RANGRF, RAP1B, RAPGEF2, RAPGEF5, RAPGEF6, RAPH1, RARA, RARB, RARS1, RARS2, RASA1, RASA2-IT1, RASAL2,
RASAL3, RASGEF1C, RASGRF2, RASGRP3, RASSF3, RASSF3-AS1, RASSF4, RASSF7, RB1CC1, RBAK, RBBP4, RBBP8, RBBP9, RBCK1, RBFA, RBFOX2, RBL2, RBM11, RBM11P1, RBM12, RBM12B, RBM12B-DT, RBM15, RBM17, RBM18,
RBM23, RBM24, RBM25, RBM26, RBM26-AS1, RBM27, RBM27-POU4F3, RBM28, RBM33, RBM39, RBM4, RBM43, RBM45, RBM48, RBM6, RBM7, RBMS3, RBMS3-AS3, RBMX, RBMXL1, RBPMS, RBSN, RBX1, RCAN1, RCBTB1,
RCC1, RCN2, RCOR3, RDH10, RDH11, RDH14, RDH5, RDX, REC114, REEP1, REEP3, RELA, REPIN1, REPS1, RERE, RETREG2, RETSAT, REV1, REV3L, REXO2, RFC3, RFC4, RFESD, RFFL, RFKP2,
RFKP6, RFPL3S, RFT1, RFWD3, RFX2, RFX3, RFX8, RFXANK, RGMB, RGMB-AS1, RGPD8, RGS20, RGS22, RGS3, RGS4, RGS5, RGS7, RGS9, RHBDD1, RHEB, RHEX, RHOB, RHOBTB1, RHOBTB3, RHOC,
RHOF, RHOJ, RHOT1, RIBC1, RIC1, RIDA, RIF1, RIIAD1, RIMKLB, RIMOC1, RIMS1, RIMS2, RIN2, RIN3, RINT1, RIOK1, RIOK2, RIOK3, RIOX2, RLIG1, RLIG1P1, RLIMP1, RLIMP3, RMDN1, RMDN3,
RMND1, RMP24, RMP64, RN7SK, RN7SKP11, RN7SKP117, RN7SKP153, RN7SKP16, RN7SKP160, RN7SKP179, RN7SKP187, RN7SKP192, RN7SKP193, RN7SKP2, RN7SKP225, RN7SKP235, RN7SKP239, RN7SKP252, RN7SKP34, RN7SKP46, RN7SKP73, RN7SKP85, RN7SL1, RN7SL111P, RN7SL117P,
RN7SL163P, RN7SL167P, RN7SL178P, RN7SL2, RN7SL204P, RN7SL225P, RN7SL237P, RN7SL255P, RN7SL267P, RN7SL268P, RN7SL288P, RN7SL299P, RN7SL3, RN7SL300P, RN7SL320P, RN7SL338P, RN7SL357P, RN7SL382P, RN7SL387P, RN7SL394P, RN7SL397P, RN7SL444P, RN7SL447P, RN7SL44P, RN7SL452P,
RN7SL457P, RN7SL464P, RN7SL474P, RN7SL47P, RN7SL525P, RN7SL535P, RN7SL552P, RN7SL555P, RN7SL558P, RN7SL559P, RN7SL566P, RN7SL594P, RN7SL607P, RN7SL616P, RN7SL633P, RN7SL63P, RN7SL648P, RN7SL652P, RN7SL658P, RN7SL660P, RN7SL664P, RN7SL728P, RN7SL731P, RN7SL737P, RN7SL743P,
RN7SL753P, RN7SL762P, RN7SL76P, RN7SL815P, RN7SL827P, RN7SL832P, RN7SL835P, RN7SL847P, RN7SL861P, RN7SL868P, RN7SL87P, RNA5SP105, RNA5SP115, RNA5SP123, RNA5SP125, RNA5SP128, RNA5SP146, RNA5SP181, RNA5SP194, RNA5SP219, RNA5SP237, RNA5SP239, RNA5SP246, RNA5SP277, RNA5SP282,
RNA5SP283, RNA5SP291, RNA5SP293, RNA5SP325, RNA5SP330, RNA5SP333, RNA5SP335, RNA5SP349, RNA5SP396, RNA5SP40, RNA5SP439, RNA5SP452, RNA5SP454, RNA5SP469, RNA5SP47, RNA5SP475, RNA5SP494, RNA5SP55, RNA5SP67, RNA5SP69, RNA5SP90, RNA5SP92, RNASE11, RND3, RNF111,
RNF113B, RNF115, RNF123, RNF13, RNF130, RNF135, RNF139, RNF139-DT, RNF141, RNF144B, RNF145, RNF146, RNF149, RNF152, RNF157, RNF17, RNF182, RNF183, RNF185, RNF19A, RNF19B, RNF2, RNF20, RNF212, RNF213,
RNF215, RNF216P1, RNF220, RNF222, RNF227, RNF31, RNF32, RNF34, RNF38, RNF39, RNF41, RNF44, RNF7, RNFT1-DT, RNFT2, RNH1, RNMT, RNPC3, RNPC3-DT, RNPEP, RNU1-1, RNU1-100P, RNU1-124P, RNU1-155P, RNU1-27P,
RNU1-38P, RNU1-5P, RNU1-62P, RNU1-72P, RNU11, RNU12, RNU2-14P, RNU2-17P, RNU2-2, RNU2-30P, RNU2-36P, RNU2-48P, RNU2-59P, RNU2-63P, RNU4-1, RNU4-15P, RNU4-2, RNU4-51P, RNU4-61P, RNU4-62P, RNU4-63P, RNU4-75P, RNU4-83P, RNU4-9P, RNU4ATAC,
RNU5A-1, RNU5A-8P, RNU5B-1, RNU5E-1, RNU5E-6P, RNU5F-1, RNU6-1003P, RNU6-1004P, RNU6-1010P, RNU6-1016P, RNU6-1085P, RNU6-1095P, RNU6-1101P, RNU6-1107P, RNU6-1108P, RNU6-110P, RNU6-1122P, RNU6-1134P, RNU6-1143P, RNU6-1160P, RNU6-1162P, RNU6-1195P, RNU6-11P, RNU6-1236P, RNU6-1243P,
RNU6-1272P, RNU6-1290P, RNU6-1297P, RNU6-1300P, RNU6-141P, RNU6-143P, RNU6-173P, RNU6-174P, RNU6-176P, RNU6-190P, RNU6-195P, RNU6-199P, RNU6-2, RNU6-208P, RNU6-210P, RNU6-219P, RNU6-235P, RNU6-237P, RNU6-272P, RNU6-285P, RNU6-291P, RNU6-295P, RNU6-310P, RNU6-322P, RNU6-342P,
RNU6-354P, RNU6-364P, RNU6-391P, RNU6-415P, RNU6-418P, RNU6-422P, RNU6-429P, RNU6-453P, RNU6-454P, RNU6-483P, RNU6-506P, RNU6-518P, RNU6-520P, RNU6-541P, RNU6-544P, RNU6-545P, RNU6-547P, RNU6-552P, RNU6-557P, RNU6-567P, RNU6-574P, RNU6-57P, RNU6-606P, RNU6-613P, RNU6-627P,
RNU6-642P, RNU6-646P, RNU6-665P, RNU6-670P, RNU6-680P, RNU6-693P, RNU6-726P, RNU6-737P, RNU6-750P, RNU6-765P, RNU6-775P, RNU6-784P, RNU6-789P, RNU6-8, RNU6-818P, RNU6-826P, RNU6-833P, RNU6-862P, RNU6-883P, RNU6-911P, RNU6-917P, RNU6-918P, RNU6-925P, RNU6-944P, RNU6-951P,
RNU6-969P, RNU6-998P, RNU6ATAC28P, RNU6ATAC29P, RNU6ATAC34P, RNU6ATAC42P, RNU7-10P, RNU7-121P, RNU7-127P, RNU7-151P, RNU7-165P, RNU7-169P, RNU7-196P, RNU7-27P, RNU7-35P, RNU7-50P, RNU7-55P, RNU7-60P, RNU7-77P, RNU7-94P, RNVU1-15, RNVU1-18, RNVU1-19, RNVU1-2, RNVU1-21,
RNVU1-22, RNVU1-23, RNVU1-24, RNVU1-26, RNVU1-28, RNVU1-2A, RNVU1-3, RNVU1-31, RNVU1-34, RNVU1-7, RNY1P12, RNY1P16, RNY4P19, RNY4P30, RNY4P6, ROBO2, ROCK1, ROCK1P1, ROCK2, ROMO1, ROR1, RORA-AS1, RPAIN, RPAP2, RPAP3,
RPE, RPF2, RPGRIP1, RPH3A, RPH3AL, RPL10, RPL10A, RPL10AP3, RPL10P6, RPL11, RPL12, RPL12P45, RPL12P5, RPL13, RPL13A, RPL13P, RPL13P4, RPL13P8, RPL14, RPL15, RPL15P9, RPL17, RPL17-C18orf32, RPL17P24, RPL17P31,
RPL17P34, RPL17P50, RPL18A, RPL18AP13, RPL18AP3, RPL19, RPL21, RPL21P117, RPL21P119, RPL21P122, RPL21P128, RPL21P135, RPL21P18, RPL21P36, RPL21P69, RPL21P84, RPL21P90, RPL22, RPL22L1, RPL22P2, RPL23A, RPL23AP15, RPL23AP21, RPL23AP3, RPL23AP52,
RPL23AP74, RPL23AP80, RPL23AP92, RPL23P7, RPL24, RPL24P7, RPL26, RPL26L1, RPL26L1-AS1, RPL26P13, RPL26P3, RPL27A, RPL27P12, RPL27P6, RPL28, RPL29, RPL3, RPL30, RPL30P12, RPL31, RPL31P10, RPL31P14, RPL31P18, RPL31P22, RPL31P28,
RPL31P31, RPL31P49, RPL31P51, RPL31P52, RPL31P57, RPL31P7, RPL32, RPL32P24, RPL32P29, RPL34, RPL34-DT, RPL34P12, RPL34P16, RPL35, RPL35A, RPL36, RPL36A, RPL36A-HNRNPH2, RPL36AP46, RPL36P1, RPL36P6, RPL36P7, RPL37A, RPL37A-DT, RPL37P17,
RPL37P5, RPL38, RPL39, RPL3P4, RPL3P6, RPL3P9, RPL4, RPL41, RPL5, RPL5P20, RPL5P25, RPL5P3, RPL5P33, RPL5P4, RPL6, RPL6P17, RPL7, RPL7A, RPL7AP16, RPL7AP20, RPL7AP32, RPL7AP35, RPL7AP4, RPL7AP43, RPL7AP54,
RPL7AP81, RPL7P16, RPL7P19, RPL7P5, RPL9P10, RPL9P25, RPL9P28, RPLP0, RPLP1, RPLP1P13, RPLP2P4, RPN1, RPP30, RPPH1, RPRD1A, RPS10, RPS10-NUDT3, RPS10P22, RPS10P4, RPS10P6, RPS11, RPS12, RPS13, RPS13P1, RPS13P7,
RPS15, RPS15A, RPS15AP19, RPS15AP25, RPS15AP7, RPS15P7, RPS16, RPS17, RPS17P10, RPS18, RPS18P5, RPS2, RPS20, RPS20P31, RPS21, RPS21-DT, RPS24, RPS24P10, RPS25, RPS25P3, RPS27, RPS27A, RPS27AP3, RPS27AP4, RPS27L,
RPS28, RPS28P5, RPS29, RPS29P10, RPS29P19, RPS29P23, RPS29P31, RPS29P4, RPS2P20, RPS2P30, RPS2P51, RPS3, RPS3A, RPS3AP22, RPS4X, RPS4Y1, RPS6, RPS6KA2, RPS6KC1, RPS6KL1, RPS7, RPS7P4, RPS8, RPS8P8, RPS9,
RPSA, RPSAP24, RPSAP25, RPSAP28, RPSAP33, RPSAP64, RPTOR, RPUSD2, RPUSD3, RRAD, RRAGC, RRAGC-DT, RRAS, RRAS2, RRBP1, RRM1, RRM2B, RRM2P2, RRN3P4, RRP12, RRP36, RRS1, RRS1-DT, RSF1, RSKR,
RSL1D1, RSL24D1, RSL24D1P3, RSPH14, RSPH3, RSPRY1, RSRC1, RSRC2, RSU1, RTEL1, RTEL1-TNFRSF6B, RTF1, RTF2, RTL8A, RTL9, RTN1, RTN3, RTN4, RTTN, RUBCN, RUBCNL, RUFY1, RUFY2, RUFY3, RUFY4,
RUNX1T1, RUVBL1, RWDD1, RWDD2A, RWDD2B, RWDD4, RXFP4, RXYLT1, RYK, RYR1, S100A11, S100A12, S100A2, S100A6, S100PBP, S100Z, SAA2, SAA2-SAA4, SAA4, SAAL1, SACK1C, SAE1, SAFB, SALL2, SAMD13,
SAMD3, SAMD4A, SAMD4B, SAMHD1, SAMM50, SAMMSON, SANBR, SAP18, SAP30, SAP30-DT, SAP30L, SAR1A, SAR1B, SARM1, SART1, SASS6, SAT1, SAT1-DT, SATB1, SATB2, SATB2-AS1, SAV1, SAXO2, SAYSD1, SBDSP1,
SBSN, SCAF1, SCAF11, SCAI, SCAMP5, SCAND1, SCAND3, SCAND3-AS1, SCAP, SCARB2, SCARNA16, SCARNA2, SCARNA20, SCARNA4, SCARNA5, SCARNA9, SCD, SCFD1, SCG5, SCHIP1, SCLT1, SCLY, SCMH1-DT, SCML4, SCN3B,
SCO1, SCP2, SCPPPQ1, SCRIB, SCYL3, SDAD1, SDAD1P1, SDC2, SDCCAG8, SDE2, SDHA, SDHAF2, SDHAF3, SDHAP2, SDHAP4, SDHC, SDHD, SDK1, SDR42E1P5, SEC11A, SEC11C, SEC14L1, SEC22B, SEC22C, SEC23B,
SEC23IP, SEC24B, SEC24B-AS1, SEC24C, SEC24D, SEC31A, SEC61A1, SEC61G, SEC61G-DT, SEC62, SEC63, SECISBP2, SECISBP2L, SELENOF, SELENOI, SELENOK, SELENOOLP, SELENOT, SELENOW, SEM1, SEMA3A, SEMA3C, SEMA4B, SEMA6A, SEMA6D,
SENP1, SENP2, SENP5, SEPHS1, SEPTIN10, SEPTIN3, SEPTIN4-AS1, SEPTIN5, SEPTIN7, SEPTIN7-DT, SEPTIN7P13, SEPTIN7P2, SEPTIN7P7, SEPTIN8, SEPTIN9, SEPTIN9-DT, SERAC1, SERGEF, SERINC1, SERINC4, SERP1, SERPINA1, SERPINA3, SERPINB11, SERPINB8,
SERPINE1, SERPING1, SERPINH1, SERPINI1, SERTAD1, SERTAD3, SESN1, SESN2, SET, SETBP1, SETD1A, SETD4, SETD5, SETD6, SETD9, SETDB1, SETP11, SEZ6, SEZ6L, SEZ6L2, SF1, SF3A3, SF3B1, SF3B2, SF3B4,
SFI1, SFMBT1, SFPQ, SFR1, SFXN2, SFXN4, SGK1, SGK3, SGO1, SGPL1, SGPP1, SGSM2, SGTA, SH2B1, SH2D3C, SH3BGR, SH3BGRL, SH3BP4, SH3GLB1, SH3KBP1, SH3PXD2A-AS1, SH3RF1, SH3RF2, SH3TC2, SH3TC2-DT,
SH3YL1, SHARPIN, SHC2, SHC3, SHD, SHKBP1, SHMT1, SHOC2, SHPRH, SHROOM1, SIAE, SIAH1, SIAH2, SIDT1, SIGIRR, SIGLEC15, SIGLEC16, SIGLECL1, SIL1, SIM1, SIN3A, SINHCAF, SIPA1, SIPA1L1, SIPA1L1-AS1,
SIRT3, SIX5, SKA1, SKA3, SKIC3, SKIDA1, SKP1, SLAIN1, SLAIN2, SLC10A5P1, SLC12A1, SLC12A2, SLC12A2-DT, SLC12A6, SLC12A8, SLC13A3, SLC14A1, SLC15A2, SLC16A13, SLC16A3, SLC17A5, SLC17A6, SLC17A8, SLC18B1, SLC19A2,
SLC20A1, SLC22A10, SLC22A15, SLC22A23, SLC22A4, SLC23A2, SLC24A1, SLC24A5, SLC25A12, SLC25A14, SLC25A15, SLC25A18P1, SLC25A21, SLC25A26, SLC25A28, SLC25A3, SLC25A36, SLC25A40, SLC25A46, SLC25A51, SLC25A51P2, SLC25A6, SLC26A2, SLC26A8, SLC27A5,
SLC28A2-AS1, SLC2A1, SLC2A1-DT, SLC2A11, SLC2A14, SLC2A2, SLC2A3, SLC2A4, SLC2A9, SLC30A4, SLC30A6, SLC30A6-DT, SLC33A1, SLC33A2, SLC34A2, SLC35A3, SLC35A4, SLC35A5, SLC35B4, SLC35D1, SLC35D2, SLC35E1, SLC35E3, SLC35F1, SLC35F3,
SLC35F5, SLC35G2, SLC36A1, SLC36A2, SLC36A4, SLC37A1, SLC37A3, SLC38A2, SLC38A4-AS1, SLC38A6, SLC38A9, SLC39A1, SLC39A14, SLC39A6, SLC39A9, SLC3A2, SLC41A2, SLC44A1, SLC44A3, SLC49A3, SLC4A5, SLC4A7, SLC4A8, SLC4A9, SLC5A6,
SLC5A9, SLC60A2P1, SLC66A3, SLC68A2P, SLC6A6, SLC6A7, SLC75A1, SLC7A11, SLC7A11-AS1, SLC7A15P, SLC7A7, SLC7A8, SLC9A1, SLC9C1, SLCO2B1, SLF1, SLF2, SLFN14, SLFN5, SLIRP, SLIT2, SLMAP, SLU7, SLX4IP, SMAD1,
SMAD1-AS2, SMAD3, SMAD4, SMAD7, SMAP1, SMAP2, SMARCA2, SMARCA4, SMARCAD1, SMARCAD1-DT, SMARCAL1, SMARCC1, SMARCD1, SMARCD2, SMARCE1, SMBD1P, SMC1A, SMC2, SMC4, SMC6, SMG1, SMG1P1, SMG5, SMG6, SMG9,
SMIM10L1, SMIM15P2, SMIM2-AS1, SMIM22, SMIM26, SMIM29-AS1, SMIM30, SMIM9, SMNDC1, SMOX, SMPD4P1, SMU1, SMUG1, SMUG1P1, SMURF2, SMYD3, SNAI2, SNAP23, SNAP25-AS1, SNAPC1, SNCAIP, SND1, SNHG1, SNHG12, SNHG15,
SNHG16, SNHG17, SNHG19, SNHG20, SNHG21, SNHG25, SNHG29, SNHG3, SNHG33, SNHG5, SNHG7, SNHG8, SNORA13, SNORA16A, SNORA22, SNORA24, SNORA2A, SNORA2C, SNORA38, SNORA3C, SNORA47, SNORA50B, SNORA50C, SNORA57, SNORA62,
SNORA63, SNORA74, SNORA78, SNORD100, SNORD101, SNORD104, SNORD114-30, SNORD118, SNORD12C, SNORD13, SNORD14, SNORD15A, SNORD15B, SNORD1A, SNORD1B, SNORD1C, SNORD2, SNORD25, SNORD26, SNORD27, SNORD28, SNORD29, SNORD42B, SNORD43, SNORD45C,
SNORD46, SNORD49A, SNORD50B, SNORD54, SNORD55, SNORD58B, SNORD60, SNORD63B, SNORD88B, SNORD90, SNORD94, SNORD95, SNRNP200, SNRNP40, SNRPA1, SNRPA1-DT, SNRPB, SNRPB2, SNRPD1, SNRPE, SNTA1, SNTG2, SNX1, SNX10, SNX10-AS1,
SNX11, SNX12, SNX13, SNX14, SNX16, SNX18, SNX19, SNX25, SNX25P1, SNX27, SNX29, SNX30, SNX30-DT, SNX31, SNX4, SNX8, SOCS6, SOCS7, SOD1, SOD2, SORBS1, SORBS2, SORBS2-AS2, SORBS3, SORCS1,
SORL1, SOS1, SOS2, SOSTDC1, SOWAHC, SOX2-OT, SOX5, SOX9, SOX9-AS1, SP1, SP100, SP110, SP140, SP140L, SP3, SP7, SPA17, SPACA7, SPAG16, SPAG17, SPAG5, SPAG6, SPAG7, SPAG9, SPARC,
SPAST, SPATA13, SPATA17, SPATA2, SPATA7, SPATS2L, SPC24, SPCS2P1, SPCS3, SPCS3-AS1, SPEF2, SPEG, SPEN, SPG11, SPHK1, SPICE1, SPICP5, SPIDR, SPIN1, SPIN4, SPINK13, SPINT1, SPIRE1, SPIRE2, SPMIP2,
SPMIP3P1, SPMIP8, SPNS1, SPOCK1, SPOP, SPOPL, SPP1, SPPL3, SPRED2, SPRED3, SPRING1, SPRTN, SPRY3, SPRYD3, SPRYD4, SPTAN1, SPTB, SPTBN1, SPTLC1, SPTLC2, SQOR, SQSTM1, SRA1, SRCAP-AS1, SRD5A1,
SRD5A3-AS1, SREK1IP1, SRFBP1, SRGAP1, SRGAP2, SRI, SRMS, SRP72, SRPK2, SRPRB, SRR, SRRD, SRRM1, SRRT, SRSF10, SRSF11, SRSF2, SRSF3, SRSF4, SRSF6, SRSF8, SS18, SSB, SSBP1, SSH1,
SSH3, SSR1, SSR2, SSR3, SSR4, SSR4P1, SSRP1, SSTR3, SSU72, SSU72-AS1, SSUH2, ST13, ST13P15, ST13P4, ST3GAL5, ST3GAL6, ST6GAL1, ST6GALNAC1, ST6GALNAC2, ST6GALNAC4P1, ST6GALNAC6, ST7-AS1, ST7-OT4, ST7L, ST8SIA1,
ST8SIA6, STAB1, STAC, STAG1, STAMBP, STARD10, STARD13, STARD4, STARD4-AS1, STARD6, STARD7, STARD9, STAT1, STAT2, STAT3, STAT4-AS1, STAT6, STAU2, STBD1, STBD1P1, STC1, STC2, STEAP1, STEAP2-AS1, STEEP1,
STIM2, STIM2-AS1, STING1, STIP1, STK11IP, STK16, STK17B, STK24, STK31, STK33, STK38L, STK40, STMN1, STMN3, STOML1, STON1-GTF2A1L, STON2, STOX1, STPG4, STRADA, STRADB, STRAP, STRBP, STT3A, STT3A-AS1,
STUM, STX12, STX16, STX16-NPEPL1, STX18, STX18-AS1, STX1A, STX2, STX6, STX8, STXBP2, STXBP3, STXBP5-AS1, STYK1, STYX, SUB1, SUCLA2, SUCLG2, SUCLG2-DT, SUDS3, SUGCT, SUGT1P1, SULF1, SULT1C2, SULT1C2P2,
SULT1D1P2, SULT6B1, SUMF2, SUN1, SUN3, SUPT16H, SUPT3H, SUPT5H, SURF6, SUZ12, SVIL, SVIP, SYAP1, SYCP1, SYF2, SYMPK, SYN3, SYNCRIP, SYNE1, SYNE2, SYNE3, SYNJ2BP, SYNJ2BP-COX16, SYNPO2L-AS1, SYNRG,
SYT12, SYT17, SYT3, SYT4, SYTL1, SYTL2, SYTL3, TAB1, TAB3, TAC3, TACO1, TADA1, TADA2A, TAF11, TAF13, TAF15, TAF1A, TAF1A-AS1, TAF1D, TAF2, TAF4B, TAF5, TAF5LP1, TAF6, TAF7,
TAF9, TAF9B, TAFAZZIN, TAGLN2, TAL1, TALDO1, TAMM41, TANGO6, TANK, TAOK1, TAOK2, TAOK3, TAPBPL, TAPT1, TARS3, TASOR, TASOR2, TASP1, TATDN1, TATDN3, TAX1BP1, TBC1D1, TBC1D10C, TBC1D14, TBC1D17,
TBC1D19, TBC1D22A, TBC1D24, TBC1D2B, TBC1D30, TBC1D31, TBC1D32, TBC1D4, TBC1D8, TBC1D8-AS1, TBC1D9B, TBCA, TBK1, TBL1X, TBL1XR1, TBL2, TBP, TBPL1, TBX15, TBXAS1, TCEA1, TCEA3, TCEAL8, TCEAL9, TCF12,
TCF25, TCF4, TCF7, TCF7L2, TCHH, TCHP, TCP1, TCP1P2, TCP1P3, TDP1, TDP2, TDRD12, TDRD7, TDRG1, TEAD1, TEAD1-AS1, TEAD4, TEC, Telomerase-vert, TENM2, TENT2, TENT4A, TEP1, TERB1, TERC,
TERF1, TEX10, TEX14, TEX2, TEX35, TEX41, TEX9, TFAP2A, TFB1M, TFCP2, TFEB, TFG, TFIP11, TFIP11-DT, TFPI, TFR2, TFRC, TG, TGFBI, TGFBR1, TGFBR3, TGIF1, TGM4, TGM6, TGOLN2,
TGS1, TH2LCRR, THAP10, THAP12, THAP12P3, THAP3P1, THAP5, THAP9, THAP9-AS1, THBS1, THBS2, THBS4, THEM4, THEM6, THNSL2, THOC1, THOC2, THOC5, THRA, THSD4-AS1, THYN1, TIA1, TIAM2, TIGIT, TIMELESS,
TIMM10, TIMM17A, TIMM23, TIMM50, TIMM8B, TIMM9, TIMMDC1, TIMP1, TIPARP, TJP1, TJP3, TLCD1, TLCD2, TLCD3B, TLCD5, TLE1-DT, TLE2, TLE3, TLE4, TLK1, TLK2, TLL2, TLN2, TLR1, TLR10,
TLR3, TLR4, TLR6, TM2D3, TM4SF1, TM4SF1-AS1, TM6SF2, TM7SF3, TM9SF3, TM9SF4, TMA16, TMBIM6, TMC2, TMC5-AS1, TMCC1, TMCC3, TMCO1, TMCO2, TMCO5A, TMED10, TMED7, TMED7-TICAM2, TMEM101, TMEM106B, TMEM109,
TMEM115, TMEM116, TMEM117, TMEM121, TMEM126A, TMEM126B, TMEM128, TMEM131, TMEM135, TMEM143, TMEM14B, TMEM14B-DT, TMEM156, TMEM161A, TMEM161B, TMEM161B-DT, TMEM165, TMEM167A, TMEM175, TMEM179, TMEM179B, TMEM18-DT, TMEM183A, TMEM184C, TMEM200A,
TMEM218, TMEM219, TMEM225B, TMEM230, TMEM232, TMEM237, TMEM248, TMEM253, TMEM255B, TMEM256P2, TMEM258, TMEM259, TMEM268, TMEM39A, TMEM41B, TMEM43, TMEM44, TMEM45A, TMEM45B, TMEM50B, TMEM51, TMEM51-AS1, TMEM52B, TMEM62, TMEM63A,
TMEM63C, TMEM65, TMEM67, TMEM68, TMEM69, TMEM71, TMEM74B, TMEM79, TMEM86A, TMEM87B, TMF1, TMOD3, TMPOP2, TMPRSS4, TMSB10, TMSB15B, TMTC2, TMTC3, TMTC4, TMUB2, TMX3, TMX4, TNC, TNFAIP6, TNFRSF10B,
TNFRSF21, TNFRSF8, TNFSF13, TNFSF9, TNK2, TNKS, TNNT1, TNNT2, TNPO1, TNRC6A, TNRC6B, TNS1, TNS2, TNS3, TNXB, TOB1, TOB1-AS1, TOGARAM2, TOM1L1, TOM1L2, TOMM20, TOMM34, TOMM5, TOMM6, TOMM7,
TOMM70, TOP2A, TOP3B, TOP6BL, TOPAZ1, TOPBP1, TOR1A, TOR1AIP1, TOR1AIP2, TOR1B, TOR4A, TOX2, TP53BP1, TP53INP1, TP53TG1, TPCN1, TPCN2, TPD52L1, TPGS1, TPI1, TPM1, TPP1, TPR, TPRG1, TPRKB,
TPT1, TPTE, TRA2A, TRA2B, TRAF2, TRAF3IP2-AS1, TRAF3IP3, TRAF6, TRAF7, TRAFD1, TRAJ35, TRAJ38, TRAJ7, TRAK1, TRAM1, TRAPPC10, TRAPPC2, TRAPPC3, TRAPPC4, TRAPPC5, TRAPPC6A, TRAPPC6B, TRAPPC8, TRAPPC9, TRAV7,
TRAV8-4, TRBV11-2, TRBV13, TRBV22-1, TRBV29OR9-2, TRBV3-1, TRBV30, TRBV6-3, TRBV6-5, TRBV6-6, TRBV7-1, TRBV7-6, TRCR1, TRDMT1, TREM1, TRGJP1, TRGJP2, TRGV1, TRGV8, TRH, TRHDE, TRIB1, TRIM13, TRIM16, TRIM16L,
TRIM25, TRIM27, TRIM28, TRIM29, TRIM33, TRIM35, TRIM37, TRIM39, TRIM4, TRIM41, TRIM46, TRIM5, TRIM59, TRIM63, TRIM65, TRIM68, TRIML1, TRIO, TRIP11, TRIP4, TRIQK, TRIT1, TRMT10C, TRMT11, TRMT13,
TRMT44, TRMT5, TRMT6, TRPC4AP, TRPC7, TRPM1, TRPM4, TRPM7, TRUB1, TRUB2, TSC1, TSC22D1, TSC22D2, TSEN15, TSEN2, TSFM, TSG101, TSGA10, TSHR, TSHZ1, TSLIG1, TSLIG2, TSLIG3B, TSLP, TSPAN1,
TSPAN12, TSPAN18, TSPAN8, TSPAN9, TSR1, TSSC4, TST, TTC1, TTC12, TTC12-DT, TTC14, TTC14-DT, TTC17, TTC21B, TTC23, TTC28-AS1, TTC29, TTC3, TTC32, TTC39B, TTC39C, TTC4, TTC5, TTC7B, TTC9,
TTC9-DT, TTI2, TTK, TTLL1, TTLL11, TTLL12, TTLL4, TTLL5, TTLL7, TTN, TTPAL, TTTY14, TUB, TUBA1A, TUBA1C, TUBA4A, TUBB3, TUBB4B, TUBB4BP1, TUBGCP3, TUBGCP5, TUFT1, TUG1, TULP3, TULP4,
TUSC3, TUT7, TVP23A, TWF1, TXLNA, TXLNB, TXLNG, TXNDC12, TXNDC15, TXNDC5, TXNDC9, TXNIP, TXNL1, TXNL4A, TXNRD1, TXNRD2, TYW1B, TYW3, TYW5, U2AF2, U3, U8, UBA2, UBA52, UBA6,
UBA6-DT, UBAC2, UBAC2-AS1, UBAP2L, UBASH3B, UBB, UBC, UBE2A, UBE2D2, UBE2D3, UBE2F, UBE2G1, UBE2I, UBE2J1, UBE2L6, UBE2N, UBE2S, UBE2V1, UBE2W, UBE2Z, UBE3A, UBE4A, UBE4B, UBL3, UBL5,
UBL7, UBL7-DT, UBLCP1, UBN1, UBN2, UBOX5, UBP1, UBQLN1, UBQLN1-AS1, UBR1, UBR4, UBR5, UBR7, UBTD1, UBTF, UBXN1, UBXN4, UBXN6, UBXN7-AS1, UBXN8, UCK2, UEVLD, UFC1, UFL1, UFM1,
UFSP1, UFSP2, UGDH, UGDH-AS1, UGGT1, UGGT2, UGP2, UGT1A7, UGT2A1, UGT2B7, UGT8, UHRF2, ULK1, ULK4, UMPS, UNC45A, UNC79, UNC80, UPF3B, UPK1B, UPP1, UQCC1, UQCC2, UQCRB, UQCRB-AS1,
UQCRBP3, UQCRC2, UQCRFS1-DT, UQCRH, URI1, URM1, UROS, USF1, USO1, USP13, USP24, USP25, USP3, USP3-AS1, USP30, USP31, USP32, USP33, USP34, USP38, USP39, USP40, USP43, USP45, USP46,
USP47, USP48, USP49, USP53, USP54, USP6NL-AS1, USP7, USP7-AS1, USP8, USPL1, UST, UTP14A, UTP15, UTP18, UTP20, UTP23, UTP25, UTP4, UTP6, UTRN, UVRAG, UXS1, UXT, VAC14, VAMP1,
VAMP3, VAMP4, VANGL1, VAPA, VAPB, VARS2, VASP, VCAN, VCL, VCPKMT, VEGFA, VEGFC, VEPH1, VEZF1, VEZT, VGLL4, VHL, VIM-AS1, VIRMA, VKORC1L1, VLDLR-AS1, VMA12, VMP1, VN1R1, VPREB3,
VPS11, VPS13D, VPS25, VPS26A, VPS26BP1, VPS29, VPS35, VPS36, VPS39, VPS41, VPS45, VPS50, VPS51, VPS52, VPS53, VPS72, VPS8, VRK1, VRK3, VRTN, VSTM2L, VSTM5, VTA1, VWA3B, VWA7,
VWA8, VWA8-AS1, VWC2L, VWCE, VWFP1, VXN, WARS1, WARS2, WASF2, WASF5P, WASHC3, WASHC4, WBP11, WBP2, WBP4, WDFY3, WDFY3-AS2, WDFY4, WDR1, WDR11, WDR11-DT, WDR12, WDR18, WDR19, WDR25,
WDR27, WDR3, WDR31, WDR35, WDR35-DT, WDR36, WDR41, WDR44, WDR45, WDR45B, WDR46, WDR47, WDR48, WDR53, WDR5B, WDR5B-DT, WDR6, WDR7, WDR70, WDR74, WDR76, WDR77, WDR81, WDR82, WDR86-AS1,
WDR87BP, WDTC1, WEE1, WEE2-AS1, WEE2P1, WFDC13, WFDC5, WFS1, WHR1, WHRN, WIPF2, WIZ, WNK1, WNK2, WNK4, WNT2B, WNT5A, WNT5B, WRAP73, WSB1, WTAP, WWC2, WWC2-AS1, WWOX, WWTR1,
XBP1, XIAP, XKR6, XKR9, XNDC1N, XPA, XPC, XPNPEP1, XPNPEP3, XPO1, XPO5, XPO6, XPO7, XPOT, XPR1, XRCC4, XRCC5, XRRA1, XXYLT1, YAE1, YAE1-DT, YAF2, YAP1, YARS1, YARS2,
YBEY, YBX1, YBX3, YEATS2, YIPF3, YIPF6, YJU2, YKT6, YLPM1, YME1L1, YOD1, YTHDC1, YTHDF2, YTHDF3P1, YWHAE, YWHAQ, YWHAZ, YY1, Y_RNA, Z93241.1, Z93930.2, Z99572.1, Z99774.1, Z99916.1, ZAR1L,
ZBBX, ZBED11, ZBED6, ZBED8L, ZBTB10, ZBTB14, ZBTB17, ZBTB20, ZBTB24-DT, ZBTB37, ZBTB38, ZBTB4, ZBTB41, ZBTB44, ZBTB45, ZBTB6, ZBTB7C, ZBTB7C-AS2, ZC3H10, ZC3H11A, ZC3H12A, ZC3H12C, ZC3H12D, ZC3H13, ZC3H15,
ZC3H4, ZC3H7A, ZC3H7B, ZC3H8, ZC3HC1, ZCCHC10, ZCCHC17, ZCCHC2, ZCCHC3, ZCCHC4, ZCCHC7, ZCCHC8, ZCCHC9, ZCRB1, ZDHHC18, ZDHHC2, ZDHHC20, ZFAND1, ZFAND2B, ZFAND3, ZFAND3-DT, ZFAND4, ZFAND6, ZFAS1, ZFAT,
ZFHX3, ZFP1, ZFP37, ZFP57, ZFP82, ZFPM1, ZFPM2, ZFR, ZFYVE19, ZGRF1, ZIM2-AS1, ZKSCAN1, ZKSCAN3, ZKSCAN4, ZKSCAN7P1, ZMAT3, ZMIZ1, ZMPSTE24, ZMYM1, ZMYM4, ZMYM5, ZMYM6, ZMYND11, ZMYND15, ZMYND8,
ZNF106, ZNF112, ZNF12, ZNF121, ZNF123P, ZNF133, ZNF134, ZNF143, ZNF143-AS1, ZNF148, ZNF155, ZNF16, ZNF169, ZNF175, ZNF18, ZNF185, ZNF189, ZNF19, ZNF195, ZNF200, ZNF205, ZNF207, ZNF208, ZNF213-AS1, ZNF22,
ZNF22-AS1, ZNF221, ZNF222, ZNF227, ZNF229, ZNF23, ZNF232, ZNF232-AS1, ZNF235, ZNF236, ZNF24, ZNF248, ZNF25, ZNF25-DT, ZNF252P, ZNF254, ZNF260, ZNF266, ZNF268, ZNF271P, ZNF277-AS1, ZNF280C, ZNF280D, ZNF286A, ZNF30,
ZNF300, ZNF300P1, ZNF304, ZNF316, ZNF317, ZNF318, ZNF319, ZNF320, ZNF326, ZNF329, ZNF333, ZNF33A, ZNF34, ZNF341, ZNF343, ZNF35, ZNF354B, ZNF354C, ZNF358, ZNF383, ZNF384, ZNF385B, ZNF391, ZNF394, ZNF395,
ZNF396, ZNF397, ZNF41, ZNF414, ZNF417, ZNF419, ZNF430, ZNF431, ZNF432, ZNF45, ZNF451, ZNF460, ZNF484, ZNF490, ZNF493, ZNF501, ZNF517, ZNF518A, ZNF521, ZNF532, ZNF542P, ZNF548, ZNF550, ZNF557, ZNF560,
ZNF561, ZNF569, ZNF570, ZNF571-AS1, ZNF573, ZNF577, ZNF579, ZNF587, ZNF587B, ZNF589, ZNF592, ZNF609, ZNF619, ZNF629, ZNF638, ZNF639, ZNF644, ZNF649, ZNF649-AS1, ZNF652-AS1, ZNF669, ZNF674, ZNF674-AS1, ZNF678, ZNF691,
ZNF691-DT, ZNF692, ZNF692-DT, ZNF696, ZNF704, ZNF705A, ZNF706, ZNF713, ZNF717, ZNF740, ZNF747, ZNF747-DT, ZNF749, ZNF76, ZNF77, ZNF770, ZNF773, ZNF780A, ZNF787, ZNF79, ZNF790-AS1, ZNF791, ZNF792, ZNF793, ZNF8,
ZNF8-DT, ZNF8-ERVK3-1, ZNF80, ZNF800, ZNF814, ZNF827, ZNF830, ZNF839, ZNF84, ZNF862, ZNF875, ZNF880, ZNF892, ZNF92, ZNFX1, ZNHIT3, ZNHIT6, ZP2, ZPBP, ZRANB2, ZRANB2-DT, ZSCAN12, ZSCAN16, ZSCAN16-AS1, ZSCAN23,
ZSCAN25, ZSCAN26, ZSCAN30, ZSCAN32, ZSCAN5A, ZSCAN9, ZSWIM3, ZSWIM5, ZUP1, ZW10, ZWILCH, ZXDC, ZZZ3

Factor: ERCC3 (ERCC excision repair 3, TFIIH core complex helicase subunit)
